Organism: Danio rerio
Source: FishEnrichr library GO Biological Process GeneRIF Predicted zscore
Set type: genes predicted for the term from their co-expression with genes already linked to it

Genes (84):
- efnb2b (ephrin B2b)
- pax4 (paired box 4)
- znfl1 (zinc finger-like gene 1)
- hes6 (hes family bHLH transcription factor 6)
- pax3a (paired box 3a)
- ripply1 (ripply transcriptional repressor 1)
- musk (muscle, skeletal, receptor tyrosine kinase)
- greb1 (growth regulating estrogen receptor binding 1)
- nes (nestin)
- cdx1a (caudal type homeobox 1a)
- selenon (selenoprotein N)
- otx2a (orthodenticle homeobox 2a)
- myf5 (myogenic factor 5)
- mespaa (mesoderm posterior aa)
- mespba (mesoderm posterior ba)
- cdkn1ca (cyclin dependent kinase inhibitor 1Ca)
- smo (smoothened, frizzled class receptor)
- snai1b (snail family zinc finger 1b)
- serpinh1b (serpin peptidase inhibitor, clade H (heat shock protein 47), member 1b)
- fgfrl1b (fibroblast growth factor receptor like 1b)
- rpl36 (ribosomal protein L36)
- nog1 (noggin 1)
- hes3 (hes family bHLH transcription factor 3)
- asic4b (acid sensing ion channel subunit family member 4b)
- smad7 (SMAD family member 7)
- nkx2.7 (NK2 transcription factor related 7)
- dla (deltaA)
- nphs1 (NPHS1 adhesion molecule, nephrin)
- gbx2 (gastrulation brain homeobox 2)
- shha (sonic hedgehog signaling molecule a)
- her1 (hairy-related 1)
- fbxo5 (F-box protein 5)
- smad9 (SMAD family member 9)
- rps19 (ribosomal protein S19)
- dbx1b (developing brain homeobox 1b)
- pax3b (paired box 3b)
- qkia (QKI, KH domain containing, RNA binding a)
- six1b (SIX homeobox 1b)
- crabp2b (cellular retinoic acid binding protein 2, b)
- cdx4 (caudal type homeobox 4)
- tbx16l (T-box transcription factor 16, like)
- pkd2 (polycystic kidney disease 2)
- kif7 (kinesin family member 7)
- hspb1 (heat shock protein family B (small) member 1)
- sulf1 (sulfatase 1)
- ndr2 (nodal-related 2)
- pitx3 (paired-like homeodomain 3)
- hoxb1a (homeobox B1a)
- lef1 (lymphoid enhancer binding factor 1)
- her2 (hairy-related 2)
- fgf8a (fibroblast growth factor 8a)
- abrab (actin binding Rho activating protein b)
- wnt3a (wingless-type MMTV integration site family, member 3A)
- selenoh (selenoprotein H)
- her8a (hairy-related 8a)
- galr2b (galanin receptor 2b)
- efemp2a (EGF-like fibulin extracellular matrix protein 2a)
- hoxd4a (homeobox D4a)
- gar1 (GAR1 ribonucleoprotein)
- nop10 (NOP10 ribonucleoprotein homolog (yeast))
- draxina (dorsal inhibitory axon guidance protein a)
- chrd (chordin)
- robo4 (roundabout, axon guidance receptor, homolog 4 (Drosophila))
- nkx6-2 (NK6 homeobox 2)
- fzd7a (frizzled class receptor 7a)
- dpy30 (dpy-30 histone methyltransferase complex regulatory subunit)
- smad1 (SMAD family member 1)
- meox1 (mesenchyme homeobox 1)
- dld (deltaD)
- neurog1 (neurogenin 1)
- cyp26c1 (cytochrome P450 family 26 subfamily C member 1)
- foxc1a (forkhead box C1a)
- scube1 (signal peptide, CUB domain, EGF-like 1)
- rax (retina and anterior neural fold homeobox)
- klf2a (KLF transcription factor 2a)
- ccndx (cyclin Dx)
- olig4 (oligodendrocyte transcription factor 4)
- mul2 (mitochondrial E3 ubiquitin protein ligase 2)
- rad51 (RAD51 recombinase)
- srgap2 (SLIT-ROBO Rho GTPase activating protein 2)
- alcamb (activated leukocyte cell adhesion molecule b)
- msgn1 (mesogenin 1)
- sim1a (SIM bHLH transcription factor 1a)
- ptmab (prothymosin alpha b)

Set: negative regulation of muscle organ development (GO:0048635)
